hsa-miR-3140-5p
Homo sapiens, DIANA-TarBase v9

Targets supported by HITS-CLIP (2):
BMPR1B, MED14
